# pterygium

Organism: Rattus norvegicus
Source: Alliance of Genome Resources disease annotations
Evidence codes: IEA electronic annotation; IEP expression pattern

A corneal disease that is characterized by a triangular tissue growth located in cornea of the eye that is the result of collagen degeneration and fibrovascular proliferation.

Associated genes (15):
- Cat (catalase): marker via orthology, IEA based on CAT (Hsa)
- Gstm2 (glutathione S-transferase mu 2): implicated via orthology, IEA based on GSTM1 (Hsa)
- Pecam1 (platelet and endothelial cell adhesion molecule 1): marker via orthology, IEA based on PECAM1 (Hsa)
- Mmp2 (matrix metallopeptidase 2): implicated via orthology, IEA based on MMP2 (Hsa)
- Tp53 (tumor protein p53): marker via orthology, IEA based on TP53 (Hsa)
- Kdr (kinase insert domain receptor): marker via orthology, IEA based on KDR (Hsa)
- Vegfc (vascular endothelial growth factor C): marker via orthology, IEA based on VEGFC (Hsa)
- Mmp9 (matrix metallopeptidase 9): marker via orthology, IEA based on MMP9 (Hsa)
- Vegfa (vascular endothelial growth factor A): marker via orthology, IEA based on VEGFA (Hsa)
- Mir122 (microRNA 122): marker, IEP PMID:27415790
- Bcl2l2 (Bcl2-like 2): marker, IEP PMID:27415790
- Fgf2 (fibroblast growth factor 2): marker via orthology, IEA based on FGF2 (Hsa)
- Gstm1 (glutathione S-transferase mu 1): implicated via orthology, IEA based on GSTM1 (Hsa)
- Ogg1 (8-oxoguanine DNA glycosylase): implicated via orthology, IEA based on OGG1 (Hsa)
- Eln (elastin): marker via orthology, IEA based on ELN (Hsa)

Identifier: DOID:0002116
Synonyms: pterygiums; surfer's eye
Parent terms: is a corneal disease
